Organism: Rattus norvegicus
Source: miEAA, GO Annotations indirect mature

microRNAs (17):
- rno-miR-1-3p
- rno-miR-141-3p
- rno-miR-15b-5p
- rno-miR-16-5p
- rno-miR-192-5p
- rno-miR-193b-3p
- rno-miR-200a-3p
- rno-miR-200b-3p
- rno-miR-200c-3p
- rno-miR-206-3p
- rno-miR-215
- rno-miR-221-3p
- rno-miR-222-3p
- rno-miR-24-3p
- rno-miR-34a-5p
- rno-miR-429
- rno-miR-9a-5p

microRNA set: developmental pigmentation (GO:0048066)
